Disease: ovarian serous carcinoma
Species: Mus musculus
Database: Alliance of Genome Resources disease annotations
Description: An ovarian carcinoma that has material basis in the lining of the ovary and produces a serum-like fluid.
Identifier: DOID:0050933
Synonyms: serous carcinoma of ovary
Parent terms: is a ovarian carcinoma
Evidence codes: IEA electronic annotation

Associated genes (7):
- Arhgef10l (Rho guanine nucleotide exchange factor 10-like): implicated via orthology, IEA based on ARHGEF10L (Hsa)
- Ccng1 (cyclin G1): marker via orthology, IEA based on CCNG1 (Hsa)
- Ehf (ets homologous factor): marker via orthology, IEA based on EHF (Hsa)
- Map2k4 (mitogen-activated protein kinase kinase 4): implicated via orthology, IEA based on MAP2K4 (Hsa)
- Ncam1 (neural cell adhesion molecule 1): marker via orthology, IEA based on NCAM1 (Hsa)
- Pten (phosphatase and tensin homolog): marker via orthology, IEA based on PTEN (Hsa)
- Wt1 (WT1 transcription factor): marker via orthology, IEA based on WT1 (Hsa)
